Gene list: GOBP_ENDOCRINE_SYSTEM_DEVELOPMENT
Species: Homo sapiens
Database: MSigDB 2026.2.Hs, GO biological process
Description: endocrine system development
Exact source: GO:0035270

Members (77):
- AKT1 (AKT serine/threonine kinase 1)
- ALDH1A2 (aldehyde dehydrogenase 1 family member A2)
- ARX (aristaless related homeobox)
- BAD (BCL2 associated agonist of cell death)
- BAK1 (BCL2 antagonist/killer 1)
- BMAL1 (basic helix-loop-helix ARNT like 1)
- BMP2 (bone morphogenetic protein 2)
- BMP4 (bone morphogenetic protein 4)
- BMP5 (bone morphogenetic protein 5)
- BMP6 (bone morphogenetic protein 6)
- CDH1 (cadherin 1)
- CDH2 (cadherin 2)
- CDK6 (cyclin dependent kinase 6)
- CITED2 (Cbp/p300 interacting transactivator with ED-rich tail 2)
- CLOCK (clock circadian regulator)
- CRHR1 (corticotropin releasing hormone receptor 1)
- DKK3 (dickkopf Wnt signaling pathway inhibitor 3)
- DLL1 (delta like canonical Notch ligand 1)
- DRD2 (dopamine receptor D2)
- DSG2 (desmoglein 2)
- EDN1 (endothelin 1)
- EDNRA (endothelin receptor type A)
- EIF2AK3 (eukaryotic translation initiation factor 2 alpha kinase 3)
- FOXA2 (forkhead box A2)
- FOXE1 (forkhead box E1)
- FOXI3 (forkhead box I3)
- GCM2 (GCM transcription factor 2)
- GHRH (growth hormone releasing hormone)
- GLI2 (GLI family zinc finger 2)
- GSK3A (glycogen synthase kinase 3 alpha)
- GSK3B (glycogen synthase kinase 3 beta)
- HESX1 (HESX homeobox 1)
- HNF1B (HNF1 homeobox B)
- HOXD3 (homeobox D3)
- IL6 (interleukin 6)
- IL6R (interleukin 6 receptor)
- INHBB (inhibin subunit beta B)
- INSM1 (INSM transcriptional repressor 1)
- INSR (insulin receptor)
- MDK (midkine)
- MIR541 (microRNA 541)
- MNX1 (motor neuron and pancreas homeobox 1)
- NEUROD1 (neuronal differentiation 1)
- NF1 (neurofibromin 1)
- NKX2-1 (NK2 homeobox 1)
- NKX2-5 (NK2 homeobox 5)
- NKX6-1 (NK6 homeobox 1)
- NR0B1 (nuclear receptor subfamily 0 group B member 1)
- PAX4 (paired box 4)
- PAX6 (paired box 6)
- PAX8 (paired box 8)
- PDPK1 (3-phosphoinositide dependent protein kinase 1)
- PDX1 (pancreatic and duodenal homeobox 1)
- PITX2 (paired like homeodomain 2)
- POU1F1 (POU class 1 homeobox 1)
- PROP1 (PROP paired-like homeobox 1)
- RAP1GAP (RAP1 GTPase activating protein)
- RFX3 (regulatory factor X3)
- RFX6 (regulatory factor X6)
- RHEB (Ras homolog, mTORC1 binding)
- SALL1 (spalt like transcription factor 1)
- SIX1 (SIX homeobox 1)
- SIX3 (SIX homeobox 3)
- SMAD3 (SMAD family member 3)
- SMAD4 (SMAD family member 4)
- SOX2 (SRY-box transcription factor 2)
- SOX3 (SRY-box transcription factor 3)
- SRD5A1 (steroid 5 alpha-reductase 1)
- STRA6 (signaling receptor and transporter of retinol STRA6)
- TBX1 (T-box transcription factor 1)
- TG (thyroglobulin)
- TGFBR1 (transforming growth factor beta receptor 1)
- TSPO (translocator protein)
- TUBB1 (tubulin beta 1 class VI)
- WNT11 (Wnt family member 11)
- WNT4 (Wnt family member 4)
- WT1 (WT1 transcription factor)
